Organism: Homo sapiens
Source: ChEA3 tissue library, adipose
Content: genes co-expressed with the factor in samples of this tissue

Co-expressed genes (300):
RP11-548H18.2, MIP, NEUROD1, RP11-451G4.2, NIFKP4, RPL7P10, RP11-525E9.1, NOL4, TNRC18P3, RP3-347M6.2, OR7E21P, Z69890.1, RP3-455H14.1, RP11-603J24.7, THRAP3P1, KRTAP5-4, AP000357.4, STK33P1, HTATSF1P1, SLC35G3, MTRF1LP2, MKI67P1, CFAP107, AC008686.1, UBE2V1P9,
OR7E55P, MEIOSIN, RP5-928E24.4, RP11-356C4.6, RP11-109N23.5, PHF5AP1, PTGES3P3, TBC1D3JP, RP11-375N9.2, RP11-159K7.1, IL1RAPL1, HMGN1P30, RP11-349G13.3, RPL6P2, PRAMEF17, OR4F6, DNAJC19P1, OR7E148P, CH507-42P11.1, SEC63P2, LRRC19, CRB1, EEF1A1P31, YBX2P1, CBX1P2,
RP11-179A10.2, AC009948.7, CCNL2P1, RP4-673D20.6, MDGA2, RPS4XP13, KB-1980E6.2, CYP51A1P2, EEF1A1P33, ABC13-47656900H15.1, RP11-694O4.1, ABC7-42418200C9.1, AKNAD1, RPS13P2, POU2F3, BRD7P1, EPHX4, TUBBP2, CTB-60B18.10, UNC93B3, FAM74A4, PSMC1P2, RP1-34L19.1, C10orf67, SERBP1P5,
AANAT, AC140076.1, SLC13A1, RP11-567O18.1, TAGLN2P1, STPG2, USP27X, SMIM18, WI2-89927D4.1, RP11-423E7.1, CENPUP2, NLGN3, RPS7P1, UBTFL11, TPI1P1, RBMXP4, RP11-680E19.1, RBM22P2, AOC1, FTOP1, AC005752.10, RP11-571F15.3, OTUD4P1, TAS2R3, CTD-2017C7.3,
RP11-47F1.1, NRBF2P5, GBA3, AC138517.6, CA14, RBFOX3, RP11-72K17.1, NKX3-1, RP11-234A1.1, TPT1P4, TNFSF15, NR6A1, DAW1, LPAR3, PEAK3, TUBBP1, OPRK1, RP1-179N16.3, RP11-820K3.2, AICDA, RP11-101E3.5, AC074141.3, FTH1P11, AC083899.1, NUCLEOLINP1,
RP11-484L7.1, NFE2L3P1, LIN52, KCTD9P1, TMEM121B, GJA1P1, EEF1A1P25, AP004289.2, MKRN9P, AC004076.9, KRT18P5, CTD-2521M24.13, ADD2, ALG1L1P, RP1-296G17.3, WBP2NL, GP1BA, ZNF786, BIRC7, AGBL2, RPL7P21, TTC39C, LCA5L, RP11-15G8.1, HNF4A,
ZNF492, SLC18A1, TMEM239, ATP8A2, BEND2, FTH1P7, TAT, MTCO3P11, TATDN2P3, MARVELD2, COL19A1, CTD-2370N5.3, HDAC1P2, XKR4, PLD5, TNIP3, SYCP3, BCORP1, AC012454.4, DPP6, ATP2C2, SERAC1, ARHGAP44, B3GALT1, MIX23,
CCNB3P1, MIA2, SUCLG2P4, PRKCZ, RP11-542C16.2, GDAP1L1, CD3G, PPIL6, DYNLT2, CACNA1A, MMACHC, SULT1A1, EFR3B, TPH1, WIPF3, CDKL1, RNASEH2B, SLC25A48, SERPIND1, DLGAP1, CCR4, FGF8, DSTNP1, AL031664.1, BTBD9,
ARGFXP1, SLC26A4, MIR9-1HG, BPNT1, CDKL4, RP11-44F14.1, STAG2, HMGN2P3, BTNL8, LANCL3, SLC60A2P1, FAM186B, STK31, RPL7P9, GPATCH2, PPIAL4G, ETFBKMT, RP11-756P10.3, VRK3, MYH7B, CYCSP35, AGAP14P, KCNJ3, PPM1N, EMX2,
LRRC37A, CFAP157, SLX4IP, SLC30A7, ELAVL3, ZNF280B, DDX11L9, MYO15A, PGBD4, C17orf67, HSPA1B, GBP1P1, SH3TC2, DCLRE1C, DPF3, CLC, SAMD12, MS4A2, TFAP2B, AKAP3, ZNF546, RNF39, RP11-553P9.1, STXBP4, CACNA1E,
LTB4R, B3GAT2, TIMM50, PABPC1L2A, CELF5, MIR1915HG, PSMC1P10, KCTD4, SCUBE1, ZNF625, RP11-38O23.4, DCUN1D3, CIMIP2A, GCNT3, RPGRIP1, ZSWIM1, METTL2A, MIMS1, RP11-354K4.1, MYO3B, ALG14, TRIM72, SLC36A2, BCDIN3D, RSRC1,
MTRNR2L7, ZNF333, CTD-2062F14.2, DR1, ZNF652, INTS6, TRIM63, SHISA2, WNT3, FGF18, FBXO21, PCDHA13, KIF3B, STRIP2, ACVR2B, VMAC, PCSK2, LAMB4, SRGAP2B, PRKAA2, KCNMB1, MTHFD2P1, AC091493.1, TBC1D7, C16orf54

Transcription factor: ZNF285 (zinc finger protein 285)
